# AEBP2 (AE binding protein 2)

Organism: Homo sapiens
Source: ChEA3 tissue library, osteoblast
Content: genes co-expressed with the factor in samples of this tissue

Co-expressed genes (300):
SREK1 GPALPP1 TYW5 BRWD3 CRYZL1 FXR1 SEPTIN7 PCNP IFT81 PTPN2 ZNF585A RBM25 PPIG MYEF2 SRP9 DYNC1LI2 UBE2Q2P2 RP11-437B10.1 PPP2R5C KIN SEPTIN7P2 ERGIC2 CEP57L1 GOLGA6L9 MICU2
YIPF4 C17orf75 LARP7 DNAL1 ABHD18 NDUFA5 IFT74 YTHDC1 PPWD1 RP11-44F14.1 TAPT1 RP11-382A20.3 CEP95 CEP44 BBIP1 ZNG1A ZFAND1 HMGN1 SLC3A1 TPR ZBED11 NKAP LUC7L3 TAF1D FNTA
CEBPZOS LYRM7 ZNF396 NFYB RP11-726G1.1 BRD7 PPIL3 RPS6KB1 VIRMA CCAR1 CCDC90B DRC9 FCRL3 IGIP RAB3IP NME7 TMC4 HYKK ZNF674 FGFR1OP2 REL MRPL42 PCDHB1 EIF3E FAM76B
USP8 CDKL3 WIPF3 USP49 DDX50 TSLIG2 FAM133B TRIM44 RIC3 EPB41L4A ATPAF1 ARRDC4 ZNF326 MPLKIP PNN SREK1IP1 MOB4 CAAP1 CMB9-22P13.1 AP4S1 LRRC34 TRAPPC2 WBP4 LRRC69 ZNF283
MAP3K13 ZNF382 DRC8 SYNJ2BP ZC3H8 C18orf32 KCNJ6 TRIM59 FRA10AC1 ATXN3 NEGR1 CYP4F11 ZNF665 PSIP1 SENP2 NLRC3 NAP1L1 HTATSF1 ZNF891 CCNC PSTK METAP2 CHCHD7 HINT3 GOLGA6L4
ANP32E AMN1 PRPF38B ERBB3 NAPB AK9 METTL6 NPFFR1 DISP2 CWC27 GOLGA8R XPA TMEM68 SSX2B RAB21 RAB4A HDHD2 FBXW12 LDHAL6CP KCTD19 DNAJC25-GNG10 UPB1 PKP4 SCAI UBE2V2
MTURN ALG13 ZCRB1 SYTL2 RCHY1 KTN1 MTERF4 SUMO1 MBTD1 XKR9 RP3-449O17.1 CTC-281F24.3 LRRC37BP1 TATDN1 CAPN12 CLHC1 HNRNPH3 SAMD4A FSD2 BKGD PRODH DNAJC21 RAB11FIP4 ICE2 CDC20B
MAPKAPK5 ZKSCAN3 ZNF506 GABPB2 RBM26 CLPX SOCS4 SAR1B FILIP1 ZNF383 MEIOC TPH2 CDH12 GGPS1 POU2AF1 EPB42 CCDC38 ABHD12B GPR82 FBXO48 ZNF567 CA14 MYLK3 ATF1 PDZD7
HLA-V OPHN1 DDX46 COX11 PRSS27 TMBIM7P ZNF354B PIGP RAB12 CCDC162P EFCAB11 CEP43 SIGLEC10 ACADM MAS1 ZNF7 UPF3B GTF2H5 ZBTB25 ZNG1B AMZ2 UTP23 CEP70 IFT25 NET1
HSPA4L CEP112 SYF2 VIL1 TBC1D29P CEP57 OR1X1P TCEANC2 DSCAML1 HNRNPLL GABRA2 CCDC148 IKZF3 PDCD10 RBM7 PCSK6 ACSL6 LDHBP1 SLFN12L LSM8 ARHGAP11B YES1 LST1 TNR C22orf39
UBA3 AGBL2 FFAR4 CABP4 PPP5D1P MOCS2 ZNF37A NRIP2 TTC33 CTB-159G17.3 USHBP1 GSG1L ACSM2B SLC34A2 SPACA6 NPHP1 BPIFA2 EPPIN LILRB4 CIMIP5 SV2B RMDN1 RP11-467J12.4 ANAPC16 YPEL1
EEF1AKMT2 C2orf92 PYURF RPL7 SCIMP ZNF766 ANKRA2 RBM17 NIBAN3 CCDC88B DMAC2L RP11-2I17.1 CACNG8 RP11-66N5.2 LCN10 ETFRF1 PRKRA TMEM156 GGT2P HMGN5 GAGE12E LRTOMT TSLIG3B DNAH12 ARHGAP11A
